pontocerebellar hypoplasia type 7
Rattus norvegicus, Alliance of Genome Resources disease annotations

A pontocerebellar hypoplasia that is characterized by delayed psychomotor development, hypotonia, gonadal abnormalities and respiratory failure, has material basis in autosomal recessive mutation in the TOE1 gene.

Identifier: DOID:0060276
Synonyms: PCH7
Parent terms: is a pontocerebellar hypoplasia
Evidence codes: IEA electronic annotation

Associated genes (1):
- Toe1 (target of EGR1, exonuclease): implicated via orthology, IEA based on TOE1 (Hsa)
